Organism: Schizosaccharomyces pombe
Source: Gene Ontology annotations
Aspect: cellular component
Evidence codes: IBA biological aspect of ancestor; IDA direct assay; IEA electronic annotation; ISS sequence or structural similarity

Genes annotated directly (7):
- pam1: part of, IDA PMID:21098295; ISS; IEA
- pre1: part of, IDA PMID:21098295; ISS; IBA; IEA
- pre3: part of, IDA PMID:21098295; ISS; IBA; IEA
- pre4: part of, IDA PMID:21098295; ISS; IBA; IEA
- pts1: part of, IDA PMID:21098295; ISS; IBA; IEA
- pup1: part of, IDA PMID:21098295; ISS; IBA; IEA
- pup3: part of, IEA; ISS; IBA

GO term: proteasome core complex, beta-subunit complex
The proteasome core subcomplex that constitutes the two inner rings of the proteasome core complex. An example of this component is found in Mus musculus.
Identifier: GO:0019774
Parent terms: is a protein-containing complex; part of intracellular anatomical structure; part of proteasome core complex
